Organism: Mus musculus
Source: Enrichr library Allen Brain Atlas
Set type: genes expressed above or below the brain average in a brain structure
Resource: http://www.brain-map.org/

Up-regulated or higher (301):
Cxcr5, Gcm2, Rbm15b, Clps, Scn5a, Cdkn2c, Eif2b2, Cpne2, Ucn3, Mertk, Dus1l, Xrcc6, Cxcl2, Pcna, Ar, Senp7, L2hgdh, Htr7, Qtrt1, H1f8, Metap1d, Tmem35a, Pif1, Crtc2, Eif4e3,
Rxfp3, Ptpn6, Ptpn1, Tmeff1, Myo9b, Bmp3, Sox8, Polr2k, Blnk, Epm2a, Dnajb11, Tecta, Scarb1, Gpr83, Hook1, Zfp647, Serp2, Crnkl1, Siglecg, Efna1, Gnpat, Pdgfra, Slc4a10, Acvr2a, Tmem138,
Chl1, Oxtr, Trhr, Lime1, Zdhhc5, Cpa3, Tff3, Nagk, Chek1, Vps54, Plagl1, Pth2r, Glt8d1, Cdc14b, Trmt2a, Nrp2, Rrs1, Bcorl1, Wdr76, Dcaf7, Lamb3, Prr3, Atp6v1a, Alkbh8, Dhx34,
Gabrb1, Fbxl6, Plekhf2, Gadl1, Tgm6, Nudcd3, Gpc3, Aacs, Cpa4, Meaf6, Cd28, Gas2l3, Klk9, Csrnp2, C19ORF52, Slc31a1, Apom, Higd1b, Tekt3, Kif23, Ascc2, Tceal5, Ncf1, Tmem9, Nr2e1,
Trim14, Pde9a, LOC102723545, Ptbp1, Folr1, Lman2l, Slco2b1, Ppm1m, Pcsk9, Adcy6, Wls, Neo1, Vkorc1l1, Acot12, Hnf1b, Pnmt, Pard6b, Fam110c, Esr1, Tfdp1, Rps6ka2, Tmem237, Shmt1, Rpl21, Zxdc,
Arhgef16, Lancl2, Riok3, Cnot9, Clk2, Sbsn, Xpo7, Slc2a10, Tacr1, Cbr4, Ccdc83, Spink8, Ap2m1, ISY1-RAB43, Fam162a, Elk3, Prlr, SLC22A24, Rhbdd1, Exoc7, Bcl2l2, Meig1, C1ORF123, Dyrk1a, Ilkap,
Ermap, Rsph4a, Otof, Metrnl, Pbx3, Nras, Pgbd1, Npc2, Plscr3, Ulbp1, Ddx27, Snrnp27, Gng2, Col9a3, Fzd2, Sidt1, Cd1d1, Fbxo46, Slk, Tlx1, DEFB116, P2ry12, Zfp92, Chchd6, Tmem40,
Zfp830, Slc22a14, Lmo7, Epcam, Slc25a22, Ssr3, Scml4, Entpd6, Ssbp2, Crispld2, Ccdc154, Il20, Shpk, Ift27, Cyp8b1, Pdlim5, Noc2l, Pak3, Lypd1, Clu, Kcnk18, Mef2b, Kctd11, Selplg, Tmem72,
Pbxip1, Slc5a3, Kcnu1, Galnt11, Arhgap19, Nr2f1, Mrps5, Ilf2, Slc15a1, Dkc1, Galr1, Esr2, Gdf1, FCGR1A, Ccdc42, Des, Rgl1, Cyb5b, Krt23, Mmrn1, Clip4, Bdkrb2, Doc2b, Egln2, Thbs3,
Fbxo22, Snu13, Ggh, Helb, Tekt4, Fndc3a, Traf1, Pcdh19, Armc9, Bcl3, Rgl2, Otulinl, Bst1, Gpr171, Araf, Vps28, Crhr2, Rnf214, Fyco1, Sat2, Esyt3, Cep55, Abca8b, Diablo, Negr1,
Pex5, Dab2ip, Cdh22, Dnajc24, Mxd4, Vps26b, Mdp1, ZNF280B, Ppox, Rdh12, Prph2, Prph, C10ORF90, Tmem236, P2rx7, Calml4, C10ORF35, Gmip, Ankle2, Mphosph6, Runx3, Saa1, Tceal9, Pla2g5, Mindy4, Mbtd1,
Efnb1, Zfp473, Csf3r, Il24, Ptprc, Ikzf3, Nxnl1, Yap1, Cdh4, Npat, Slc26a2, Utp4, Eif2ak3, Bnc1, Npy2r, Kctd4, Necab2, Fgf1, Adgra2, B4galnt3, Plcz1, Gps2, Nxph3, Xrn1, Tex10

Down-regulated or lower (300):
Syt15, Elovl5, Letm2, Pdcd1, Lrig3, Gsr, Dtwd2, Slc25a15, Krtcap3, Adam11, Sftpc, Wdpcp, Lamtor3, Eml3, Ncf4, Zfp1, Abcb9, Zfp503, Pom121l2, Slc12a3, Plod1, Pld5, Selenbp1, Ccdc120, Crybb2,
Zmat1, Sufu, Tbc1d8b, Nt5c1a, Dkk4, Kif13a, Fgf18, Pkd2l1, Rnf144a, Anxa4, C12ORF65, Pir, Dcun1d4, Nos2, Vegfb, Usp50, Ubash3a, Pcdhb11, Map7d3, Trip11, Fbxo32, Slc61a1, Kdm4d, Pias3, Cldn12,
Ctrl, Slc26a3, Lars2, Sema4c, Crlf2, Crygn, Serpinf1, Ghdc, Gtpbp8, Yipf7, Nfe2l3, Mboat1, Onecut1, Fdxacb1, Tfap2e, Panx2, Kcne5, Ggct, Mrpl19, Rad17, Dguok, Nup54, Rpp30, Smarcd2, Itga2,
Ptafr, Wnt3, Epyc, Fmo3, Il4i1, Mgat5, Samd10, Adamtsl4, C1ql4, Tstd2, Snx19, Orc4, Pym1, Csnk1g3, Fancc, Ptx4, Stk24, Kirrel2, Pdcl3, Ly75, Mab21l2, Golgb1, Tsc22d3, Mob3b, Pjvk,
Sowahb, Lep, Acyp1, TAS2R7, Cst8, Rpa2, Ttll10, Slc39a13, Uts2, H2aj, Gba1, Tmem238, Ttn, Ints4, Bsnd, ZNF804B, Gnb3, Mkrn2, Reg3g, Usp18, Or10q1, Cyb5d1, Chpf, Zbtb8os, Tcf7l1,
LOC390937, Ttf2, Slc38a5, Hoxb6, Adamtsl3, Cubn, Myf5, Hus1, Tpra1, Itga5, Ldlrad3, Zfp143, Rnf166, Myc, Padi2, Oat, Pik3ap1, Zbtb7b, Ighmbp2, Lrrtm2, Scrn2, Cdyl2, Kcnip4, Fut9, Themis,
Casp9, Scn4b, Nubp2, Klhl1, Ctps1, Cdr2l, Cog8, B4galnt2, Sox6, Lctl, Pdzd7, C1ORF106, Trmt11, Plcb4, Adad2, S100a4, Psmg2, Tmem169, Tmem89, Vash2, Fam163a, Lsm5, Pus7l, Shcbp1, Pdcl2,
Spata3, Ppp3r2, Slc16a3, Prdx1, Eif2s2, Gtse1, Lrp2bp, Or4k5, Hs3st3a1, Atg4a, CYP4F2, Sgcz, Suox, Acsm4, Pals2, Odf4, Pla2r1, Srprb, Mul1, Sfn, G6pdx, Arhgef10l, Sall4, Ccdc61, Bach2,
ZNF251, B4galt4, C9orf72, Elmod2, Scgb3a1, Fggy, Akap12, Hormad1, ZNF449, Grhl2, Prss41, Plekhm3, Lpcat1, Dact1, Cntn6, Tst, Ufsp2, Chsy1, Fam135a, Kcnh8, Apeh, Pcdha7, Ugt2b5, Hivep1, C11ORF94,
Hoxa10, Sox15, Pak4, Fam78b, Hao1, Coasy, Stard9, Arhgap12, Scrt2, Tpcn2, Tll2, Rdm1, Slc20a2, Tnfrsf13c, Cdc25b, REG1A, Mxd3, Col11a2, Hpse2, Ubqlnl, Rbpj, Dcx, Ibsp, Kcnj8, Pmp22,
Tmem132c, Bcl6b, Klf15, Nags, B3gnt5, Ca5a, Tmem67, Slc25a39, Pappa2, Clcn7, Ermp1, Prpsap2, Gpr179, FAM205A, Pdia5, Anxa5, Atic, Cln6, Smc6, Slc37a4, Prmt7, Cdc50b, Mkrn3, Usp39, Ccl17,
Usp43, Gpr183, Itga7, C1ORF174, Lipm, Tmem185b, Klk6, Tektl1, Rab33a, Zcchc17, Fam169a, Cox7b, Ptgfr, Paqr8, Exoc2, Ddx11, Urod, Ccnl1, Odam, Timm23, Vwa5a, Il17rb, Zfp750, Rprd1b, Stk33

Gene list: intercalated amygdaloid nuclei
